Organism: Homo sapiens
Source: GenCC gene-disease validity submissions

Genes (45):
- NEXN (nexilin F-actin binding protein): supportive (autosomal dominant, Orphanet) PMID:19881492 PMID:20301486
- ACTC1 (actin alpha cardiac muscle 1): supportive (autosomal dominant, Orphanet) PMID:9563954 PMID:20301486
- BAG3 (BAG cochaperone 3): supportive (autosomal dominant, Orphanet) PMID:20301486 PMID:21353195
- TAF1A (TATA-box binding protein associated factor, RNA polymerase I subunit A): supportive (autosomal dominant, Orphanet) PMID:28472305
- MYPN (myopalladin): supportive (autosomal dominant, Orphanet) PMID:18006477 PMID:22892539
- DMD (dystrophin): supportive (autosomal dominant, Orphanet) PMID:14567970 PMID:20301486
- PSEN1 (presenilin 1): supportive (autosomal dominant, Orphanet) PMID:17186461 PMID:20301486
- HAND2 (heart and neural crest derivatives expressed 2): supportive (autosomal dominant, Orphanet) PMID:30217752
- TMPO (thymopoietin): supportive (autosomal dominant, Orphanet) PMID:16247757 PMID:20301486
- CSRP3 (cysteine and glycine rich protein 3): supportive (autosomal dominant, Orphanet) PMID:14567970 PMID:20301486
- PLN (phospholamban): supportive (autosomal dominant, Orphanet) PMID:12610310 PMID:20301486
- MYH7 (myosin heavy chain 7): supportive (autosomal dominant, Orphanet) PMID:11106718 PMID:20301486
- TCAP (titin-cap): supportive (autosomal dominant, Orphanet) PMID:15582318 PMID:19412328
- SGCD (sarcoglycan delta): supportive (autosomal dominant, Orphanet) PMID:10974018 PMID:20301486
- LMNA (lamin A/C): supportive (autosomal dominant, Orphanet) PMID:24846508
- PSEN2 (presenilin 2): supportive (autosomal dominant, Orphanet) PMID:17186461 PMID:20301486
- LAMA4 (laminin subunit alpha 4): supportive (autosomal dominant, Orphanet) PMID:17646580
- MYBPC3 (myosin binding protein C3): supportive (autosomal dominant, Orphanet) PMID:20215591 PMID:20301486
- MYH6 (myosin heavy chain 6): supportive (autosomal dominant, Orphanet) PMID:15998695 PMID:20215591
- DOLK (dolichol kinase): supportive (autosomal dominant, Orphanet) PMID:22242004
- TNNC1 (troponin C1, slow skeletal and cardiac type): supportive (autosomal dominant, Orphanet) PMID:15542288 PMID:20301486
- ABCC9 (ATP binding cassette subfamily C member 9): supportive (autosomal dominant, Orphanet) PMID:15034580
- SDHA (succinate dehydrogenase complex flavoprotein subunit A): supportive (autosomal dominant, Orphanet) PMID:20551992
- PRDM16 (PR/SET domain 16): supportive (autosomal dominant, Orphanet) PMID:23768516
- TTN (titin): supportive (autosomal dominant, Orphanet) PMID:11788824 PMID:20301486
- SCN5A (sodium voltage-gated channel alpha subunit 5): supportive (autosomal dominant, Orphanet) PMID:15466643 PMID:20301486
- TNNI3 (troponin I3, cardiac type): supportive (autosomal dominant, Orphanet) PMID:15070570 PMID:19590045
- RAF1 (Raf-1 proto-oncogene, serine/threonine kinase): supportive (autosomal dominant, Orphanet) PMID:24777450
- FHL2 (four and a half LIM domains 2): supportive (autosomal dominant, Orphanet) PMID:17416352
- TNNT2 (troponin T2, cardiac type): supportive (autosomal dominant, Orphanet) PMID:11684629 PMID:15542288
- LDB3 (LIM domain binding 3): supportive (autosomal dominant, Orphanet) PMID:14660611 PMID:14662268
- CRYAB (crystallin alpha B): supportive (autosomal dominant, Orphanet) PMID:16483541 PMID:16793013
- ACTN2 (actinin alpha 2): supportive (autosomal dominant, Orphanet) PMID:14567970 PMID:20301486
- PPCS (phosphopantothenoylcysteine synthetase): supportive (autosomal dominant, Orphanet) PMID:29754768
- DSP (desmoplakin): supportive (autosomal dominant, Orphanet) PMID:30993396
- TXNRD2 (thioredoxin reductase 2): supportive (autosomal dominant, Orphanet) PMID:21247928
- DES (desmin): supportive (autosomal dominant, Orphanet) PMID:10430757 PMID:20301486
- TPM1 (tropomyosin 1): supportive (autosomal dominant, Orphanet) PMID:11273725 PMID:20301486
- CAP2 (cyclase associated actin cytoskeleton regulatory protein 2): supportive (autosomal dominant, Orphanet) PMID:30518548
- DSG2 (desmoglein 2): supportive (autosomal dominant, Orphanet) PMID:18678517 PMID:20301486
- VCL (vinculin): supportive (autosomal dominant, Orphanet) PMID:11815424 PMID:20301486
- FKTN (fukutin): supportive (autosomal dominant, Orphanet) PMID:17036286
- RBM20 (RNA binding motif protein 20): supportive (autosomal dominant, Orphanet) PMID:19712804 PMID:20301486
- GATAD1 (GATA zinc finger domain containing 1): supportive (autosomal dominant, Orphanet) PMID:21965549
- ANKRD1 (ankyrin repeat domain 1): supportive (autosomal dominant, Orphanet) PMID:19525294 PMID:20301486

Shown not to apply (1):
- TMPO : refuted evidence (unknown, ClinGen)

Disease: familial isolated dilated cardiomyopathy
Identifier: MONDO:0015470
